Organism: Homo sapiens
Source: Harmonizome dataset Biocarta Pathways
Set type: pathway
Association: protein-pathway associations from curated pathways
Measurement: association by literature curation

Genes (15):
- CPB2 (carboxypeptidase B2)
- UBE2A (ubiquitin conjugating enzyme E2 A)
- FGB (fibrinogen beta chain)
- FGA (fibrinogen alpha chain)
- SERPINE1 (serpin family E member 1)
- F2 (coagulation factor II, thrombin)
- SERPINB2 (serpin family B member 2)
- UBA1 (ubiquitin like modifier activating enzyme 1)
- PLAU (plasminogen activator, urokinase)
- PLG (plasminogen)
- FGG (fibrinogen gamma chain)
- F13A1 (coagulation factor XIII A chain)
- PLAT (plasminogen activator, tissue type)
- F2R (coagulation factor II thrombin receptor)
- ZFHX3 (zinc finger homeobox 3)

Gene set: fibrinolysis pathway
Link: http://cgap.nci.nih.gov/Pathways/BioCarta/h_fibrinolysisPathway
